abnormal sensory ganglion morphology
Mus musculus (genes given as human orthologs), Harmonizome dataset MPO Gene-Phenotype Associations

any structural anomaly of the clusters of neurons in the somatic peripheral nervous system which contain the cell bodies of sensory nerve axons, interneurons and non-neuronal supporting cells (Mammalian Phenotype Ontology, MP_0000960)

Link: http://www.informatics.jax.org/searches/Phat.cgi?id=MP:0000960
Set type: phenotype
Association: gene-phenotype associations from phenotyping studies of knockout mice
Measurement: association by various assays depending on phenotype

Genes (179):
ABCD2, ADGRV1, ALDH1A2, AP3D1, APOE, ARSA, ATP2B2, ATP8A2, ATP8B1, BAX, BCL2, BDNF, CACNA1D, CACNA1S, CASP3, CD86, CDH23, CHD7, CHRD, CITED2, CLIC5, CRKL, CYP26A1, CYS1, DLL1,
DLL3, DLX5, DOCK3, DST, EFNB2, EGFR, EGR2, EGR3, ELMOD1, ERBB2, ERBB3, ERBB4, ESPN, ETV1, EYA1, FBXO2, FGF3, FKBP8, FOLR1, FOXC1, GABBR1, GABRA5, GABRB2, GABRB3, GAL,
GALR2, GBX1, GBX2, GDF15, GDNF, GFI1, GFRA1, GLRB, GPX1, GRXCR1, HIPK2, HOXA1, HOXB13, HOXB2, HOXB8, HPN, HR, HRK, IDUA, IGF1, ISLR2, KCNJ10, KCNQ1, KIFAP3, KIT,
KMT2A, LFNG, LGALS1, LHFPL5, LIFR, LOC102723475, LOXHD1, LRP6, LRTOMT, MAN2B1, MAP3K12, MARVELD2, MCOLN3, MECOM, MESP2, MPV17, MSGN1, MYCN, MYO15A, MYO6, MYO7A, NDN, NDP, NEUROG1, NEUROG2,
NFKB1, NGF, NGFR, NMNAT2, NOTCH1, NOTO, NPC1, NPR2, NRARP, NRG1, NRP1, NTF3, NTF4, NTRK1, NTRK2, NTRK3, NUMB, OLIG2, OSM, PAX2, PAX3, PCDH15, PDPK1, PHEX, PHOX2A,
PHOX2B, PIKFYVE, PMP22, POLG, POU4F1, POU4F3, PSAP, PSEN1, PTK7, RAB23, RB1, RDH10, RGN, RUNX3, S1PR2, SCARB2, SCUBE1, SEMA3A, SHC2, SIX1, SLC12A6, SLC12A7, SLC17A8, SLC26A4, SLC26A5,
SLC4A7, SLC9A1, SLITRK6, SOD1, SOSTDC1, SOX10, SRRM4, SYNJ2, TBX1, TBX18, TCOF1, TFAP2A, TGFB2, TMC1, TMIE, TMPRSS3, TP73, TRAF4, TUB, TULP3, UCHL1, UCHL3, UNCX, USH1C, VAC14,
VCL, VPS54, ZIC2, ZIC5
